Organism: Macaca mulatta
Source: Gene Ontology annotations
Aspect: molecular function
Evidence codes: IBA biological aspect of ancestor; IEA electronic annotation

Genes annotated directly (1):
- DOT1L: enables, IBA; IEA

GO term: histone H3K79 methyltransferase activity
Catalysis of the reaction: S-adenosyl-L-methionine + histone H3 L-lysine (position 79) = S-adenosyl-L-homocysteine + histone H3 N6-methyl-L-lysine (position 79). This reaction is the addition of a methyl group to the lysine residue at position 79 of the histone H3 protein.
Identifier: GO:0031151
Synonyms: histone H3K79 methylase activity; histone lysine N-methyltransferase activity (H3-K79 specific); histone methylase activity (H3-K79 specific); histone methyltransferase activity (H3-K79 specific); histone-H3K79 methyltransferase activity
Parent terms: is a protein-lysine N-methyltransferase activity; is a histone H3 methyltransferase activity
Child terms with annotated genes: histone H3K79 trimethyltransferase activity (1)
